positive regulation of growth of unicellular organism as a thread of attached cells
Candida albicans SC5314, Gene Ontology annotations

Any process that activates or increases the frequency, rate or extent of the process in which cells remain attached after division and form thread-like filaments that may penetrate into a solid growth medium.

Identifier: GO:0070786
Parent terms: is a regulation of growth of unicellular organism as a thread of attached cells; is a positive regulation of filamentous growth of a population of unicellular organisms
Regulates: positively regulates growth of unicellular organism as a thread of attached cells
Child terms with annotated genes: positive regulation of pseudohyphal growth (15)
Aspect: biological process
Evidence codes: IGI genetic interaction; IMP mutant phenotype

Genes annotated directly (8):
- ZCF30 (Zcf30p): acts upstream of or within, IMP PMID:22073120
- ECM22 (Ecm22p): acts upstream of or within, IMP PMID:22073120
- CAALFM_C105980WA (1-phosphatidylinositol 4-kinase): acts upstream of or within, IMP PMID:22073120
- CYR1 (adenylate cyclase): acts upstream of or within, IMP PMID:16856944
- TEA1 (Tea1p): acts upstream of or within, IMP PMID:22073120
- CTA4 (oleate-activated transcription factor): acts upstream of or within, IMP PMID:22073120
- ZCF27 (Zcf27p): acts upstream of or within, IMP PMID:22073120
- CPH1 (homeodomain family transcription factor): acts upstream of or within, IGI with CGD:CAL0002268, CGD:CAL0001810 PMID:10564506

Further genes annotated to more specific terms (14):
ASH1, CDC5, CPH2, EFG1, GLE1, HMO1, HST7, MAC1, MCM1, SNF5, STP1, SWI1, TEC1, WOR1
